# Tonsil-L2-DC5

Organism: Homo sapiens
Source: Enrichr library Azimuth 2023
Set type: marker genes of a cell type
Resource: https://azimuth.hubmapconsortium.org/

Genes (9):
ATP1A2, FCER1G, IL1B, MYCL, RGS18, SCN9A, SH3BP4, SLC4A3, SLC8A1
